# CD8+ Effector Memory T 4 CL0001050

Organism: Homo sapiens
Source: Enrichr library Azimuth Cell Types 2021
Set type: marker genes of a cell type
Resource: https://azimuth.hubmapconsortium.org/

Genes (10):
- GNLY (granulysin)
- GZMH (granzyme H)
- CD2 (CD2 molecule)
- KLRD1 (killer cell lectin like receptor D1)
- ITGB1 (integrin subunit beta 1)
- THEMIS (thymocyte selection associated)
- CD8A (CD8 subunit alpha)
- FGFBP2 (fibroblast growth factor binding protein 2)
- GZMB (granzyme B)
- CD8B (CD8 subunit beta)
